GO term: mitochondrial tRNA pseudouridine(27/28) synthase activity
Species: Homo sapiens
Database: Gene Ontology annotations
Description: Catalysis of the reaction: uridine(27/28) in mitochondrial tRNA = pseudouridine(27/28) in mitochondrial tRNA.
Identifier: GO:0160153
Parent terms: is a tRNA pseudouridine synthase activity
Aspect: molecular function
Evidence codes: IMP mutant phenotype

Genes annotated directly (1):
- PUS1 (pseudouridine synthase 1): enables, IMP PMID:15772074
